glycosaminoglycan biosynthetic process (GO:0006024)
Drosophila melanogaster, FlyEnrichr library GO Biological Process 2018

Set type: genes annotated to a Gene Ontology biological process

Genes (12):
- Csgalnact (Chondroitin sulfate N-acetylgalactosaminyltransferase)
- beta3GalTII (beta-1,3-Galactosyltransferase II)
- beta4GalT7 (beta-4-galactosyltransferase 7)
- sfl (sulfateless)
- botv (brother of tout-velu)
- oxt (peptide O-xylosyltransferase)
- GlcAT-I (Glucuronyltransferase I)
- GlcAT-S (Glucuronyltransferase S)
- sgl (sugarless)
- ttv (tout-velu)
- Chsy (Chondroitin sulfate synthase)
- GlcAT-P (Glucuronyltransferase P)
